Gene set: PMC7174681 F3
Species: Homo sapiens
Database: Enrichr library PFOCR Pathways 2023
Study: PMC7174681
Set type: genes read from a pathway figure of a published paper
Resource: https://pfocr.wikipathways.org/

Genes (13):
CDK4, CDK6, DEPTOR, EGF, EIF4E, IGF1R, IRS1, MLST8, MTOR, PDK1, PLP2, PTEN, RICTOR
